Organism: Homo sapiens
Source: ChEA3 tissue library, endocrine glands
Content: genes co-expressed with the factor in samples of this tissue

Co-expressed genes (300):
TUBB7P, TUBBP10, MTCO2P15, RP11-272G22.2, RP11-409K15.1, RP11-277B15.1, RP11-820K3.2, RP11-972K6.1, HMGN2P27, YBEY, RP11-570P14.1, ERP29P1, CDC20P1, PTTG2, RP11-555K12.2, DAZAP2P1, DEPDC5, RGPD4, RPL21P28, RPS2P35, OSR2, RP11-211N8.3, AC008264.4, RPL29P33, TRMT61B,
SLC17A8, RMI2, OTX1, CDK4P1, PMS2P5, LRFN1, KCTD21, RPS2P52, RPSAP17, RP11-196I18.3, CHCHD6, RP11-509M23.1, C2orf80, CDC20, CRYBB2, RP4-673D20.3, MIGA2, RPL21P131, NSUN7, RPL5P6, AKR1D1, AC090804.1, BLOC1S4, PATE4, RP11-313P13.4,
CTD-2192J16.24, TIGD5, HNRNPCP4, EEF1A1P42, CTD-2583A14.9, CNGA1, CHCHD5, GPR26, RP11-79P5.3, IFI35, HOXA7, CCDC34, CUL7, ZNF749, MRPL50P2, COPS7A, BSCL2, DPF2, TPSB2, CCDC28B, GLI4, IMPG2, RP11-104D3.2, TST, RP11-180P8.5,
RP11-864G5.1, HDHD3, MTCO3P21, CFAP418, NUDT15, SPDYA, PFDN1, RFC2, GTSE1, FAM234A, THNSL1, GAP43, RPUSD2, OTUB2, PLA2G4D, DDX56, CTD-2369P2.12, MPST, USP9YP4, RPL31P7, FNDC10, ZC3H18, UPK3B, ACTR3C, TRIM6,
ZNF239, INTS12, POLE3, SPIN4, PDF, ATG4B, APOH, CPSF3, COMMD7, ATG9A, SYNGR1, RPL36AP26, PEX11B, EXOSC3P1, HSPE1P11, RPS7P15, PCDHA5, CDT1, MAML3, LYAR, EEF1B2P3, AL022067.1, ST20-MTHFS, RP11-166B2.1, HMGN2P4,
EXOSC3, PSMA7, AC009060.2, AC079753.4, TP53RK, HMGN2, FOXD2, CTNNBIP1, MTHFS, DNAH9, FAM153A, GPRASP2, RP11-6K23.1, SPMIP5, EEF1A1P38, CCT7, RPL7AP31, ZNF326, DLAT, MSI1, PORCN, VSIR, FAU, MRPS26, RP11-597G23.1,
GPT2, BANP, TMEM132B, ASPSCR1, DDT, PCDHA9, BCL7A, AC068044.1, APEX2, WDR45, CLUL1, NADK2, CAVIN3, CLNK, RP11-477G18.1, RP11-326E7.1, VSX1, MED18, TIRAP, ZFAND4, CHKB-CPT1B, H2AZ1, ARL5C, RP11-393N4.2, COMMD8,
UQCC3, NDUFS3, RPSAP69, OPA3, ZNF69, WDR97, STX1B, LIN37, ZBTB45, RPS2P4, RP11-364L4.1, PEBP1P2, C8orf76, RAD9B, SHARPIN, RAB9A, RP11-209M4.1, HSPA9P1, RP11-44F14.1, DHRS12, MIS18A, CTD-2547L16.3, ZNF19, SYT15, GOLPH3L,
NDUFS8, NDUFA11, BHMT2, ARNT, RIN1, LGSN, PTTG1, AC098614.2, UBIAD1, RPS2P46, KLHL27, COA1, SENP3-EIF4A1, RP1-182O16.1, COX8A, ANKRD10, LEAP2, PCBD2, CTB-159G17.3, SPSB4, RPS9P1, CFDP1, FXN, TMEM126B, RP11-506B6.7,
MRFAP1L1, SLC22A20P, BUD23, RP13-198D9.4, PLPP5, ITFG2, WDR12, RPS23P8, KBTBD8, RPSAP49, SLCO1A2, KRT15, UFC1, C1orf52, GIMAP2, IFNLR1, SPHK2, CENPN, FAR2P2, TRIM65, RP11-231P20.2, DSTNP2, RHOJ, POLR2A, FAM153CP,
IL17RE, HYCC1, VPS54, RP11-16L9.1, TRHDE, BANF1P3, PHF20, BSND, ZKSCAN3, TRIP10, RHOF, ORAI1, DNAH2, UQCR10, KNOP1, CTRC, CHMP4C, ZNF43, CCNJL, SMC2, ZNF816, HEMK2, MICOS10, LRRC74BNL, CRYBB2P1,
SIKE1, RP11-253E3.1, TGFB2, HSP90AA2P, NPAP1P2, CCN5, SIVA1, EIF2S2P4, TAS2R4, SVBP, RPL24P2, FMO3, CD99L2, RPS7P10, SH3BP2, LANCL2, DPM3, FGGY, RP11-849H4.2, SNRPD3, PMS2P2, TUBB4B, MTND2P12, NDE1, RP1-72A23.3

Transcription factor: ONECUT1 (one cut homeobox 1)
